Purinergic receptors (P2R)
Homo sapiens, HGNC gene groups

Purinergic receptors, also known as purinoceptors, are a family of plasma membrane molecules that are found in almost all mammalian tissues. Broadly, purinergic receptors and signaling have been implicated in learning and memory, locomotor and feeding behavior, and sleep. More specifically, these receptors are involved in several cellular functions, including proliferation and migration of neural stem cells, vascular reactivity, apoptosis and cytokine secretion. These functions have not been well characterized and the effect of the extracellular microenvironment on their function is also poorly understood.  The term purinergic receptor was originally introduced to illustrate specific classes of membrane receptors that mediate relaxation of gut smooth muscle as a response to the release of ATP (P2 receptors) or adenosine (P1 receptors). P2 receptors have further been divided into five subclasses: P2X, P2Y, P2Z, P2U, and P2T. To distinguish P2 receptors further, the subclasses have been divided into families of metabotropic (P2Y, P2U, and P2T) and ionotropic receptors (P2X and P2Z).

Identifier: HGNC group 212
Child terms with annotated genes: P2Y receptors (P2RY) (8); Purinergic receptors P2X (P2RX) (7)

P2Y receptors (P2RY) (8):
- P2RY2 (purinergic receptor P2Y2)
- P2RY12 (purinergic receptor P2Y12)
- P2RY4 (pyrimidinergic receptor P2Y4)
- P2RY1 (purinergic receptor P2Y1)
- P2RY11 (purinergic receptor P2Y11)
- P2RY13 (purinergic receptor P2Y13)
- P2RY6 (pyrimidinergic receptor P2Y6)
- P2RY14 (purinergic receptor P2Y14)

Purinergic receptors P2X (P2RX) (7):
P2RX1, P2RX2, P2RX3, P2RX4, P2RX5, P2RX6, P2RX7
